Organism: Homo sapiens
Source: Human Reference Atlas ASCT+B tables
Organ: large intestine

Gene markers (1):
- S100

Protein markers (1):
S100

Cell type: adipocyte, large intestine
Located in: submucosa; subserosa; adventitia; fibroconnective tissue
